# ESRRB (estrogen related receptor beta)

Organism: Homo sapiens
Source: ChEA3 tissue library, urinary
Content: genes co-expressed with the factor in samples of this tissue

Co-expressed genes (300):
CYFIP2, PPP1R1A, RAP1GAP, TMEM72, UMOD, CLCNKA, CASR, EGF, KCNJ1, WNK4, HSPA2, KNG1, BICDL1, EFHD1, SLC9A3, MPC1, CDH16, NELL1, ACSS1, AIF1L, SLC60A1, ANKRD2, SEMA6D, CLDN10, ATP1A1,
PDE1A, PRDM16, SGK2, PHYHIPL, MUC15, DUSP9, RAB17, IDH2, RDH8, GALNT18, MTURN, RP5-1187M17.10, KCNK13, PTGER1, KIF12, PALM3, LPL, CLDN19, KIFC3, GCGR, CLCNKB, CYSTM1, PEBP1, USP2, RASD1,
MTFR1L, SLC12A1, CYS1, SLC25A4, EMX1, LCN12, KCNJ16, TFAP2B, EXOC3, HSPB7, FAM131C, AVPR2, CPVL, ACACB, DNAJC11, RP11-5P18.10, FXYD2, NDRG2, KCNJ10, SPATC1, GNG7, SERPINA5, DMTN, ADCY5, HSD11B2,
LYRM9, SLC16A12, PDHA1, TYRP1, HIBADH, SCNN1G, SVOPL, PLEKHB1, MST1L, MAL, IRX2, ARHGAP24, SIM1, TMEM213, POU3F3, PADI2, RRAGD, RP11-326E7.1, PRR35, FGF9, GRM1, SIRT3, FAM222A, ZHX3, SELENBP1,
TSPAN8, AMFR, PRSS8, CGNL1, SMTNL2, GOT1, RAPGEF3, TMEM37, NHERF2, RP11-459D22.1, NDFIP1, FECH, DTX1, SPTBN2, THRA, ADAMTSL2, AQP2, LMBRD1, COA3, SOWAHA, CPT1A, SLC22A2, HYAL1, SLC43A2, IRX1,
FBXO2, IMPA2, RGL3, SOSTDC1, CLCN5, REEP5, MIR1199, CLYBL, ESRRG, TSPAN33, BCAM, TEF, AUH, KCNQ1, OGDH, BSND, ATP1B1, HDAC11, ST6GAL1, IRX2-DT, NDUFV1, SOD3, SUSD4, MTMR10, SSTR5,
PDK2, PCP2, CST9, CAT, CRY2, SMIM5, SEMA3G, F11, NFE2L1, NUAK2, CRYL1, SCTR, TIMP3, RANBP3L, VTI1B, PTGER3, MMUT, CASKIN2, TRPV4, ITM2B, CA12, ACAT1, SLC39A13, TBC1D16, TFCP2L1,
FBXO44, FAM171A1, NHLRC4, PANK1, EPHX2, GAL3ST3, AQP1, CBX7, PRKCQ, MOCS2, GBA2, PKP4, SYPL2, HS6ST1, KLF9, C6orf136, TNS1, TNFSF13, SEC62, GPIHBP1, HPN, GPC5, TNFSF12, ASPNAT, NR3C2,
GPBAR1, CADPS2, SLC12A3, TLN2, LARGE2, SLCO4C1, EXOC3L2, NDUFA5, SCNN1A, ILDR1, ADHFE1, EPOR, HNF1B, HADHB, ITPKB, IFNA14, STK32B, DAZAP2, FAM81A, TCTA, KCNJ5, ATP6V0A4, SCIN, NUDT4, GAMTP2,
ACSL1, C11orf71, ARSD, NTN4, ELFN1, CABP1, ATP6V1B1, TCEA3, VEGFB, ARL15, DNASE1, HSD17B8, MICU2, RAMP3, DDAH1, OSBP, TMT1A, C1orf115, POU6F1, CMTM4, ANKRD24, AQP4, AK3, PIGQ, PLPPR1,
COBL, WWP2, RIPOR3, HELT, LRRN2, MAN1A1, FAM107B, ATP5F1B, RETREG2, TNS2, OXCT1, ENPP5, AP2A2, UXS1, ETFRF1, ACSS3, GULOP, CREBL2, GPRC5C, TRIM8, PITPNM2, AC004870.5, OBSL1, ECH1, SETD3,
CTSF, ACADVL, ACO2, COX7A2P1, UQCRFS1P2, MCRIP2, GINM1, HLF, PPARGC1A, DDIT4L, CLEC3B, MAOB, AMIGO1, AC132008.1, PABIR1, ZDHHC14, GGT6, ACOT12, PAQR5, ATP6V1H, COL4A3, CCDC28A, IGIP, MYMK, CPEB4
